Organism: Homo sapiens
Source: Harmonizome dataset GeneRIF Biological Term Annotations
Set type: biological term
Association: gene-biological term associations from literature-supported statements describing functions of genes
Measurement: association by literature curation

Genes (18):
ADAMTSL4 CYP26B1 POR NELL1 BBS9 FGFR2 PDGFRA MSX2 TWIST1 TGFB1 ALX4 FGF1 IRS1 IGF1R TNFRSF11B FGFR3 BMP2 FGFR1

Gene list: craniosynostosis
A synostosis that results_in premature fusion located_in skull. (Human Disease Ontology, DOID_2340)
